microRNA set: rno04730 Long term depression
Species: Rattus norvegicus
Database: miEAA, miRWalk Pathways mature

microRNAs (8):
- rno-miR-1-3p
- rno-miR-133b-3p
- rno-miR-181a-5p
- rno-miR-206-3p
- rno-miR-290
- rno-miR-320-3p
- rno-miR-338-3p
- rno-miR-378a-3p
